# dol-P-Man:Man(8)GlcNAc(2)-PP-Dol alpha-1,2-mannosyltransferase activity

Organism: Homo sapiens
Source: Gene Ontology annotations
Aspect: molecular function
Evidence codes: IEA electronic annotation; IGI genetic interaction

Catalysis of the reaction: an alpha-D-Man-(1->2)-alpha-D-Man-(1->2)-alpha-D-Man-(1->3)-[alpha-D-Man-(1->2)-alpha-D-Man-(1->3)-[alpha-D-Man-(1->6)]-alpha-D-Man-(1->6)]-beta-D-Man-(1->4)-beta-D-GlcNAc-(1->4)-alpha-D-GlcNAc-diphospho-di-trans,poly-cis-dolichol + a di-trans,poly-cis-dolichyl beta-D-mannosyl phosphate = an alpha-D-Man-(1->2)-alpha-D-Man-(1->2)-alpha-D-Man-(1->3)-[alpha-D-Man-(1->2)-alpha-D-Man-(1->3)-[alpha-D-Man-(1->2)-alpha-D-Man-(1->6)]-alpha-D-Man-(1->6)]-beta-D-Man-(1->4)-beta-D-GlcNAc-(1->4)-alpha-D-GlcNAc-diphospho-di-trans,poly-cis-dolichol + a di-trans,poly-cis-dolichyl phosphate + H+.

Genes annotated directly (1):
- ALG9 (ALG9 alpha-1,2-mannosyltransferase): enables, IGI with UniProtKB:P53868 PMID:15148656; IGI with UniProtKB:P53868 PMID:15945070; IEA

Identifier: GO:0052918
Parent terms: is a alpha-1,2-mannosyltransferase activity; is a GlcNAc(2)-PP-Dol mannosyltransferase activity
